Organism: Homo sapiens
Source: miEAA, GO Annotations indirect mature

microRNAs (202):
hsa-miR-1253, hsa-miR-143-3p, hsa-miR-4653-3p, hsa-miR-329-3p, hsa-miR-500b-3p, hsa-miR-92a-2-5p, hsa-miR-550b-3p, hsa-miR-603, hsa-miR-4639-3p, hsa-miR-212-5p, hsa-miR-4436b-3p, hsa-miR-6833-3p, hsa-miR-8060, hsa-miR-3652, hsa-miR-6744-3p, hsa-miR-6788-5p, hsa-miR-200c-5p, hsa-miR-4708-5p, hsa-miR-136-5p, hsa-miR-338-5p, hsa-miR-192-5p, hsa-miR-20b-5p, hsa-miR-6778-3p, hsa-miR-30c-5p, hsa-miR-6501-5p,
hsa-miR-7106-3p, hsa-miR-302c-3p, hsa-miR-6828-3p, hsa-miR-197-3p, hsa-miR-4423-5p, hsa-miR-371b-5p, hsa-miR-4768-5p, hsa-miR-4699-5p, hsa-miR-3155b, hsa-miR-504-3p, hsa-miR-1279, hsa-miR-361-3p, hsa-miR-4312, hsa-miR-6879-5p, hsa-miR-493-5p, hsa-miR-541-3p, hsa-miR-4659b-3p, hsa-miR-3938, hsa-miR-6747-3p, hsa-miR-150-5p, hsa-miR-221-5p, hsa-miR-6818-3p, hsa-miR-6890-5p, hsa-miR-362-3p, hsa-miR-4757-5p,
hsa-miR-4291, hsa-miR-520a-3p, hsa-miR-4632-5p, hsa-miR-3185, hsa-miR-6801-5p, hsa-miR-9500, hsa-miR-5007-3p, hsa-miR-10a-5p, hsa-miR-520e-3p, hsa-miR-4753-3p, hsa-miR-373-5p, hsa-miR-3135b, hsa-miR-7703, hsa-miR-302a-5p, hsa-miR-744-3p, hsa-miR-3170, hsa-miR-203b-3p, hsa-miR-6778-5p, hsa-miR-548e-5p, hsa-miR-129-5p, hsa-miR-6809-3p, hsa-miR-4310, hsa-miR-520d-3p, hsa-miR-519d-3p, hsa-miR-767-3p,
hsa-miR-6871-5p, hsa-miR-520b-3p, hsa-miR-4456, hsa-miR-7973, hsa-miR-526b-5p, hsa-miR-5587-5p, hsa-miR-512-3p, hsa-miR-3616-3p, hsa-miR-548c-3p, hsa-miR-4786-5p, hsa-miR-4325, hsa-miR-6731-5p, hsa-miR-5190, hsa-miR-302e, hsa-miR-449a, hsa-miR-5698, hsa-miR-31-5p, hsa-miR-339-5p, hsa-miR-373-3p, hsa-miR-30c-1-3p, hsa-miR-215-5p, hsa-miR-3622b-5p, hsa-miR-6805-3p, hsa-miR-1179, hsa-miR-4714-5p,
hsa-miR-6878-5p, hsa-miR-16-5p, hsa-miR-633, hsa-miR-106a-5p, hsa-miR-8055, hsa-miR-4684-5p, hsa-miR-211-5p, hsa-miR-4797-5p, hsa-miR-550a-3p, hsa-miR-6499-3p, hsa-miR-557, hsa-miR-6769b-5p, hsa-miR-8082, hsa-miR-5693, hsa-miR-654-5p, hsa-miR-153-5p, hsa-miR-6875-3p, hsa-miR-1295b-5p, hsa-miR-34c-5p, hsa-miR-507, hsa-miR-1224-3p, hsa-miR-4755-5p, hsa-miR-4659a-3p, hsa-miR-4430, hsa-miR-1267,
hsa-miR-122-5p, hsa-miR-367-5p, hsa-miR-593-3p, hsa-miR-204-5p, hsa-miR-6769a-5p, hsa-miR-7705, hsa-miR-6735-5p, hsa-miR-4770, hsa-miR-3922-3p, hsa-miR-1912-3p, hsa-miR-93-5p, hsa-miR-302a-3p, hsa-miR-6794-3p, hsa-miR-8085, hsa-miR-30c-2-3p, hsa-miR-5089-5p, hsa-miR-302b-3p, hsa-miR-6728-3p, hsa-miR-520c-3p, hsa-miR-4421, hsa-miR-6088, hsa-miR-3941, hsa-miR-4282, hsa-let-7f-5p, hsa-miR-520h,
hsa-miR-8485, hsa-miR-623, hsa-miR-6514-5p, hsa-miR-100-3p, hsa-miR-3176, hsa-miR-766-3p, hsa-miR-3155a, hsa-miR-106b-5p, hsa-miR-34a-5p, hsa-miR-617, hsa-miR-6873-5p, hsa-miR-4524a-3p, hsa-miR-6734-3p, hsa-miR-10b-5p, hsa-miR-7843-5p, hsa-miR-6895-3p, hsa-miR-302d-3p, hsa-miR-6832-3p, hsa-miR-514a-5p, hsa-miR-7157-5p, hsa-miR-1180-5p, hsa-miR-7114-3p, hsa-miR-6513-3p, hsa-miR-17-5p, hsa-miR-4422,
hsa-miR-6832-5p, hsa-miR-1233-5p, hsa-miR-7158-3p, hsa-miR-616-5p, hsa-miR-9-3p, hsa-miR-20a-5p, hsa-miR-3664-5p, hsa-miR-186-3p, hsa-miR-5006-3p, hsa-miR-6878-3p, hsa-miR-6732-3p, hsa-miR-372-5p, hsa-miR-4534, hsa-miR-6505-3p, hsa-miR-143-5p, hsa-miR-371a-5p, hsa-miR-6835-3p, hsa-miR-6855-5p, hsa-miR-526b-3p, hsa-miR-8073, hsa-miR-372-3p, hsa-let-7a-5p, hsa-miR-520g-3p, hsa-miR-484, hsa-miR-6758-3p,
hsa-miR-5699-3p, hsa-miR-449b-5p

microRNA set: bis(5'-adenosyl)-pentaphosphatase activity (GO:0034432)
